Hematopoietic K-562 BTO:0000664 K562 NCI60
Homo sapiens, Enrichr library ProteomicsDB 2020

Set type: proteins with high abundance in a cell line or tissue by mass spectrometry
Resource: https://www.proteomicsdb.org/

Genes (309):
ABL1, ACTR6, ADAT1, AHDC1, ALDH1A2, AMMECR1, ANK1, ANKMY2, ANP32B, APOBEC3C, ARHGAP39, ASPM, BARD1, BCOR, BIRC5, BLVRB, BMI1, BMP2K, BRIX1, CA8, CACYBP, CALB1, CARD9, CASZ1, CAT,
CBX3, CCDC71L, CCT2, CCT3, CCT5, CCT6A, CCT7, CCT8, CDC45, CDK5RAP2, CEP43, CEP76, CEP85, CHML, CINP, CIZ1, CKB, CKS1B, CLIC1, CLIC2, CLSPN, CMBL, CMPK1, COIL, CPEB4,
CRADD, CRKL, CSNK2B, CSPP1, CTU1, CWC25, DAZAP1, DCAF16, DHRS11, DNAJC6, DOHH, DROSHA, DTWD1, DUT, DYNC2I2, E2F3, EFTUD2, EIF2B3, EIF2S3, EIF3I, EIF4H, EIF5, EIF5A2, ELOF1, ENO3,
EPC1, ERF, EVI5, EXOSC3, EZH2, FAAP100, FBL, FBXO11, FBXO3, FBXO30, FCER1G, FHL3, G3BP2, GART, GLUL, GMNN, GNB1L, GPN3, GSE1, GTF2H4, GTF2H5, GTF2IRD1, GTSF1, HAT1, HDDC2,
HIRA, HMBS, HNRNPA1, ISYNA1, ITGB8, ITPKA, KBTBD2, KHDRBS1, KIF2C, KTI12, LARP6, LATS1, LDB1, LMTK2, LRIF1, LRRK1, LSM3, LTN1, LTV1, LUC7L2, LYRM7, LYST, MAGEA1, MAGEB2, MAGEC1,
MANSC1, MAPDA, MAPK1, MATR3, MBD3, METTL2A, MICALL2, MID1IP1, MKLN1, MKNK1, MKRN1, MMADHC, MPLKIP, MPP1, MTHFR, MTR, MYO5C, NADK, NAP1L5, NARF, NDEL1, NDRG2, NFATC3, NSUN6, NUP214,
NUP43, NUP62, NXT1, OIP5, OTUD5, PA2G4, PAXIP1, PBX2, PCBP2, PCGF3, PCGF5, PCGF6, PCMT1, PDCD2, PDYN, PFDN5, PFDN6, PHF10, PHF12, PHF19, PHF21A, PICALM, PITHD1, PJA2, PKLR,
PLCD1, PLXNA2, PNPLA2, POLE2, POLI, POLR2I, POLR3E, POMP, PPA1, PPIH, PPIL2, PRAME, PRIM1, PRKAB1, PRMT3, PRMT5, PRPF38A, PSMA5, PSMB7, PSMC5, PSMD11, PUS7, PUS7L, RAD51, RANBP1,
RANBP9, RBBP4, RCOR1, REST, RFXANK, RGL2, RILP, RIOK2, RNF126, RNF138, RPAP2, RPL13, RPL18, RPL18A, RPL26, RPL3, RPL32, RPL36, RPL4, RPL5, RPL6, RPL7A, RPL9P8, RPP14, RPS11,
RPS2, RPS27A, RPS29, RPS4X, RSBN1L, RSL24D1, RTTN, SDF2L1, SET, SIK2, SIRAL2, SKA1, SKP2, SNAP29, SNCG, SNRPD2, SNRPE, SNX14, SPC24, SPC25, SPTA1, SREBF2, SRPK1, SRSF1, SRSF2,
SRSF8, SSB, STARD13, STAT5A, STMN1, SUGT1, SYNE1, TAF9, TBC1D22B, TBX3, TCF12, TCP1, THADA, TK1, TMOD1, TNPO3, TNRC18, TNRC6C, TP53BP2, TPCN1, TRAF4, TRERF1, TRIM11, TRIM14, TRIM27,
TRMT112, TRMT2A, TTC4, TXNDC9, TYMS, UBAC1, UBE2B, UBE2L3, UBE2N, UBL4A, UBN2, UBR3, UCHL5, UFD1, UROD, UROS, USP1, USP15, USP40, WDR74, WDR77, WRAP73, WRN, YPEL5, YRDC,
ZBTB2, ZBTB25, ZBTB35, ZC3H6, ZHX1, ZNF24, ZNF385A, ZNF451, ZNF579
